Phenotype: epithelioid cyst
Species: Mus musculus
Database: Mouse Genome Informatics, Mammalian Phenotype annotations of single-gene genotypes
Description: presence of one or more abnormal membranous sacs in an epithelium
Identifier: MP:0002015
Synonyms: epithelial cyst; epithelial cysts; epithelioid cysts
Parent terms: is a abnormal skin condition; is a abnormal cyst

Genes whose perturbation gives this phenotype (2):
- Gcnt2 (glucosaminyl (N-acetyl) transferase 2): Gcnt2<tm1Tmu>/Gcnt2<tm1Tmu> PMID:16107727
- Psph (phosphoserine phosphatase): Psph<tm1a(EUCOMM)Hmgu>/Psph<tm1a(EUCOMM)Hmgu>
